Organism: Drosophila melanogaster
Source: Gene Ontology annotations
Aspect: biological process
Evidence codes: IBA biological aspect of ancestor; IEA electronic annotation

Genes annotated directly (1):
- shot (short stop): involved in, IEA; IBA

Further genes annotated to more specific terms (2):
- futsch (futsch)
- Lam (Lamin)

GO term: intermediate filament cytoskeleton organization
A process that is carried out at the cellular level which results in the assembly, arrangement of constituent parts, or disassembly of cytoskeletal structures comprising intermediate filaments and their associated proteins.
Identifier: GO:0045104
Synonyms: intermediate filament cytoskeleton organisation
Parent terms: is a cytoskeleton organization; is a intermediate filament-based process
Child terms with annotated genes: intermediate filament polymerization or depolymerization (1); neurofilament cytoskeleton organization (1)
